Organism: Homo sapiens
Source: Harmonizome dataset DISEASES Text-mining Gene-Disease Association Evidence Scores
Set type: disease
Association: gene-disease associations from automated text-mining of biomedical literature
Measurement: association by text-mining

Genes (56):
DHX9, LACRT, S100A12, CBARP, FN1, PTGER3, IK, PNN, MMP2, NGF, PTK6, MMP1, NLRC4, CMKLR1, MMP9, TIMP1, AZGP1, IL1A, B4GALNT2, FBLIM1, LTF, CST4, DPT, CSN3, PLAU,
FLNA, MPHOSPH9, KCNAB2, PLG, SOCS1, TIMP2, USH2A, CD4, CD68, DSG3, ACTA1, TLR5, IFNA2, IL1B, ALB, HSPG2, CCR1, FGF7, NLRP3, CCR3, PTGER4, PER2, EDA, CD22, C3,
PER1, EGFR, CD34, HLA-DRB1, CSN1S1, HSPA4

Gene set: corneal ulcer
